microRNA set: ketone biosynthetic process (GO:0042181)
Species: Homo sapiens
Database: miEAA, GO Annotations indirect mature

microRNAs (2):
- hsa-miR-34a-5p
- hsa-miR-218-5p
